Organism: Mus musculus
Source: singleCellBase
Tissue: Blood

Markers, PMID 31949165 (2):
- Alpl (alkaline phosphatase, liver/bone/kidney)
- Postn (periostin, osteoblast specific factor)

Markers, PMID 31949165 (1):
Clec11a14

Markers, PMID 31949165 (11):
- Alpl (alkaline phosphatase, liver/bone/kidney)
- Atf4 (activating transcription factor 4)
- Bglap (bone gamma carboxyglutamate protein)
- Col1a1 (collagen, type I, alpha 1)
- Postn (periostin, osteoblast specific factor)
- Pth1r (parathyroid hormone 1 receptor)
- Runx2 (runt related transcription factor 2)
- Sox9 (SRY (sex determining region Y)-box 9)
- Sp7 (Sp7 transcription factor 7)
- Spp1 (secreted phosphoprotein 1)
- Tnc (tenascin C)

Markers, PMID 31949165 (1):
Ifitm5

Markers, PMID 31949165 (1):
- Ctnnb1 (catenin beta 1)

Markers, PMID 31871321 (3):
- Bglap (bone gamma carboxyglutamate protein)
- Col1a1 (collagen, type I, alpha 1)
- Osteocalcin

Markers, PMID 31934494 (5):
- Alpl (alkaline phosphatase, liver/bone/kidney)
- Bglap (bone gamma carboxyglutamate protein)
- Dmp1 (dentin matrix protein 1)
- Ibsp (integrin binding sialoprotein)
- Sp7 (Sp7 transcription factor 7)

Markers, PMID 31934494 (5):
Alpl, Bglap, Dmp1, Ibsp, Sp7

Markers, PMID 31934494 (5):
Bglap, Alpl, Ibsp, Sp7, Dmp1

Markers, PMID 31934494 (5):
Spi1, Csf1r, Trem2, Nfatc1, Cx3cr1

Markers, PMID 32286228 (1):
Col22a1

Markers, PMID 32286228 (1):
Dkk1

Cell type: Osteoblasts, Blood
Subtypes: Pre-osteoblasts; Osteoblast progenitors; Preosteoblasts
Papers: A Wnt-mediated transformation of the bone marrow stromal cell identity orchestrates skeletal regeneration | Combined single-cell and spatial transcriptomics reveal the molecular, cellular and spatial bone marrow niche organization | Focal adhesion protein Kindlin-2 regulates bone homeostasis in Mouse | Single cell transcriptomics identifies a unique adipose lineage cell population that regulates bone marrow environment
